Organism: Homo sapiens
Source: ChEA3, Enrichr query co-occurrence library
Content: the 300 genes that most often appear with the factor in gene lists submitted for enrichment analysis

Co-occurring genes (299):
HOOK2, LRIG1, EGR1, XBP1P1, CELSR1, BHLHE40, GDF15, CTDSP2, NCOA3, ZNF587, GATA3, FOXA1, MYB, PTP4A3, AHNAK, CA12, CHEK2, PDPK1, AURKB, VAV3, SORL1, GNPDA1, POLR1G, MLPH, RHOB,
GPR160, ERBB3, FOS, NEDD4L, SOX4, CCND1, FEM1C, ANXA9, MLF2, AGR2, MELTF, TSC22D3, GREB1, TRIB1, ABAT, EFNA2, HHAT, STC2, ELAPOR1, PXDN, IGF1R, SGK1, PRKCSH, HOOK1, TP53INP1,
ZFHX3, DDIT4, TOB1, NFIA, FAM174B, SPDEF, TBX3, TFF1, BCL6, SLC7A5, SMIM29, FLNB, PKN1, TMC5, ESR1, PRDM1, KLF6, KRT8, SRCAP, LONP1, NEURL1, BTG2, PBX1, PFKFB3, SYBU,
DUSP4, TNS3, SLC7A8, GRHL2, GALNT6, CNKSR3, ATP8B1, CCNG2, MYC, FAM234B, NAV2, SLC16A6, ELF3, CXXC5, YPEL2, CLU, GPRC5A, CHD6, ZNF703, FANCA, KDM4B, SERPINB8, BCAS1, SCNN1A, ASRGL1,
ZNF776, TMT1A, ITPR1, IRF1, GATD3, TXNIP, ID3, PRR15, FGFR1, PARD6B, KRT18, TRAF4, GADD45B, FRAT2, TENT5C, RBM47, SLC7A2, ZNF417, MUC1, JARID2, MDM4, F11R, RIGI, DHRS3, ABHD2,
TBC1D9, ANK3, TRAF3, TTC39A, IGF2BP3, SYTL2, MYO5C, TJP3, DEPTOR, LCOR, ITM2C, GLUL, NFKBIA, HILPDA, CXCR4, PDE4DIP, ATP7B, KLF5, RAB11FIP1, CFLAR, BMF, TINAGL1, SEMA3C, PHLDA1, FOXC1,
ATOSA, BCL3, DNPEP, EFNA1, CGN, MINDY1, AKR1B1, PIK3R1, MX1, TFAP2C, WEE1, THSD4, ARID5B, DUSP6, CCDC125, APOL6, SLC44A4, NABP1, PIGU, VSIG2, PCDHB16, REPS2, KRT19, ZNF551, ZNF91,
PIK3C2B, TLE1, CORO2A, DHX8, NFE2L3, LAMP3, SIDT1, IER3, IFIT3, ARHGAP42, DDR2, CYFIP2, SPTLC2, DEGS2, ZNF814, MYBL2, DUSP10, FOSL2, RET, BIRC3, MDM2, B3GNT2, FBP1, RAB27B, PDCD4,
ZNF320, DAPK1, STAT1, MAML3, CREB3L4, SREBF1, TRPS1, BIK, CYBRD1, JUN, STARD13, ST3GAL1, VDR, KLF9, ZNF586, ZNF329, SLC2A3, CADPS2, TMC4, RAB26, DCPH1, CHAC1, CELSR2, KLF4, FZD9,
PGPEP1, NEDD9, TFCP2L1, CD55, JUNB, SLC40A1, PREX1, AQP3, KCNK6, INPP4B, ZFP36L1, MCM4, MAP7, ZNF33B, ZNF217, ZNF611, CLMN, COLEC11, THBS1, PROM1, NR2F2, GPD1L, TMPRSS2, KIF11, INAVA,
ZNF544, CD44, SLC4A8, NCOA2, IGFBP5, MECOM, ABCA1, CASZ1, PRRT3, CCNE1, HMOX1, TPM1, SOX9, SELENOP, ETS2, TFF3, ZNF587B, STARD10, PRSS23, PPM1H, CSTB, ST6GAL1, DUSP12, LMNB1, MALAT1,
FRAT1, IRF2BPL, S100P, KDM6B, EEIG1, AFF3, IRS1, COQ8A, POLR1B, CEBPB, IRF2BP2, GPRC5C, IFI6, OAS1, EEF2K, PLAAT3, RARA, MREG, CASP8, RAB17, PXMP4, SMAD3, PGF, FGD3

Transcription factor: ZNF552 (zinc finger protein 552)
